# flurbiprofen pharmacodynamics pathway

Organism: Homo sapiens
Source: Rat Genome Database Pathway Ontology annotations
Evidence codes: EXP inferred from experiment

The pathway of flurbiprofen-target interaction and of the biochemical or physiological responses to drug. The drug is used in the treatment of arthritis and dental pain and also as a pre-operative solution.  Genetic variations can cause differences in the response of the organism to the drug.

Genes annotated directly: EXP from SMPDB (29):
GPX1, PLA2G4B, ALOX12B, LTC4S, LTA4H, CYP2E1, PRXL2B, CYP2J2, CYP4F2, ALOX15, CYP2C8, EPHX2, ALOX12, PTGS1, CYP4A11, CYP4F8, CYP4F3, CYP2B6, ALOX5, GGT1, PTGIS, CBR1, AKR1C3, PTGS2, PTGES,
CYP2U1, ALOX15B, PTGDS, TBXAS1

Identifier: PW:0002524
Parent terms: is a flurbiprofen drug pathway
